Relations of Homo sapiens ANPEP in curated interaction databases, through Pathway Commons

ANPEP interacts with ACOT8 (BioGRID) [PMID 34709727]; ACSL3 (BioGRID) [PMID 34709727]; ACTN4 (BioGRID) [PMID 34709727]; ADAM10 (BioGRID) [PMID 34709727]; AGPAT1 (BioGRID) [PMID 34709727]; AHNAK2 (BioGRID) [PMID 34709727]; AIF1L (BioGRID) [PMID 34709727]; AKAP12 (BioGRID) [PMID 34709727]; AKAP5 (BioGRID) [PMID 34709727]; ANKLE2 (BioGRID) [PMID 34709727]; ANO6 (BioGRID) [PMID 34709727]; APEX1 (BioGRID) [PMID 28986522]; ARL13B (BioGRID) [PMID 34709727]; ASPH (BioGRID) [PMID 34709727]; ATP6AP1 (BioGRID) [PMID 34709727]; ATP7A (BioGRID) [PMID 34709727]; AUP1 (BioGRID) [PMID 34709727]; BASP1 (BioGRID) [PMID 34709727]; BSG (BioGRID) [PMID 34709727]; C1orf226 (BioGRID) [PMID 34709727]; CALM1 (BioGRID) [PMID 34709727]; CALM2 (BioGRID) [PMID 34709727]; CALM3 (BioGRID) [PMID 34709727]; CALU (BioGRID) [PMID 34709727]; CASP4 (BioGRID) [PMID 35831314].
ANPEP interacts with CCDC115 (BioGRID) [PMID 34709727]; CCDC47 (BioGRID) [PMID 34709727]; CD177 (IntAct) [PMID 21193407]; CD81 (IntAct) [PMID 19587294, 32900848]; CD99 (BioGRID) [PMID 34709727]; CDC42EP1 (BioGRID) [PMID 34709727]; CDC42EP4 (BioGRID) [PMID 34709727]; CDCA3 (BioGRID) [PMID 34709727]; CLCC1 (BioGRID) [PMID 34709727]; CLCN7 (BioGRID) [PMID 34709727]; CLU (BioGRID) [PMID 34709727]; CNPY3 (BioGRID) [PMID 34709727]; COCH (BioGRID) [PMID 34709727]; COL14A1 (BioGRID) [PMID 34709727]; CPD (BioGRID) [PMID 34709727]; CUL7 (BioGRID) [PMID 31343991]; CYB5R3 (BioGRID) [PMID 34709727]; DDOST (BioGRID) [PMID 34709727]; DDX47 (BioGRID) [PMID 34709727]; DIP2A (BioGRID) [PMID 34709727]; DNAH14 (BioGRID) [PMID 34709727]; DNAJB11 (BioGRID) [PMID 34709727]; DNAJC17 (BioGRID) [PMID 35831314]; DNAJC3 (BioGRID) [PMID 34709727]; DSC3 (BioGRID) [PMID 34709727].
ANPEP interacts with EMC1 (BioGRID) [PMID 34709727]; EMC8 (BioGRID) [PMID 34709727]; ERLIN2 (BioGRID) [PMID 34709727]; EXOC4 (BioGRID) [PMID 34709727]; FAM171A2 (BioGRID) [PMID 34709727]; FNBP1 (BioGRID) [PMID 34709727]; GFUS (BioGRID) [PMID 35831314]; GOLGA3 (BioGRID) [PMID 34709727]; GOLGB1 (BioGRID) [PMID 34709727]; GOPC (BioGRID) [PMID 34709727]; GORASP2 (BioGRID) [PMID 34709727]; HACD3 (BioGRID) [PMID 34709727]; HDAC6 (BioGRID) [PMID 35676659]; HLA-A (BioGRID) [PMID 34709727]; HLA-C (BioGRID) [PMID 34709727]; HNF1A (BIND) [PMID 14988562]; HNF4A (BIND) [PMID 14988562]; HSD17B12 (BioGRID) [PMID 34709727]; HSP90B1 (BioGRID) [PMID 34709727]; HSPA5 (BioGRID) [PMID 34709727, 36042349]; HYOU1 (BioGRID) [PMID 34709727]; IGF2R (BioGRID) [PMID 34709727]; IMMT (BioGRID) [PMID 34709727]; INF2 (BioGRID) [PMID 34709727]; IPO4 (BioGRID) [PMID 34709727].
ANPEP interacts with ITPR3 (BioGRID) [PMID 34709727]; KCNB2 (BioGRID) [PMID 34709727]; KTN1 (BioGRID) [PMID 34709727]; LIAS (BioGRID) [PMID 34709727]; LMAN1 (BioGRID) [PMID 34709727]; LNPEP (BioGRID) [PMID 34709727]; LONP1 (BioGRID) [PMID 34709727]; LPCAT1 (BioGRID) [PMID 34709727]; LRIG3 (BioGRID) [PMID 34709727]; LRRC57 (BioGRID) [PMID 34709727]; LRRC59 (BioGRID) [PMID 34709727]; MAN1B1 (BioGRID) [PMID 34709727]; MAPK8IP2 (BioGRID) [PMID 34709727]; MC1R (BioGRID) [PMID 34709727]; MCAM (BioGRID) [PMID 34709727]; MOSPD2 (BioGRID) [PMID 34709727]; MPRIP (BioGRID) [PMID 34709727]; MSH3 (BioGRID) [PMID 34709727]; MTDH (BioGRID) [PMID 22199357, 34709727]; MYC (BioGRID) [PMID 35013218]; NADK2 (BioGRID) [PMID 35831314]; NAMPT (BioGRID) [PMID 34709727]; NBEA (BioGRID) [PMID 34709727]; NIBAN1 (BioGRID) [PMID 34709727]; NPC2 (BioGRID) [PMID 34709727].
ANPEP interacts with NSDHL (BioGRID) [PMID 34709727]; NUP210 (BioGRID) [PMID 34709727]; OBSL1 (BioGRID) [PMID 31343991]; OCLN (BioGRID) [PMID 34709727]; OSBPL8 (BioGRID) [PMID 34709727]; OSTC (BioGRID) [PMID 34709727]; P4HA1 (BioGRID) [PMID 34709727]; PANX1 (BioGRID) [PMID 34709727]; PARD6B (BioGRID) [PMID 34709727]; PCDH19 (BioGRID) [PMID 34709727]; PDZD8 (BioGRID) [PMID 34709727]; PFKP (BioGRID) [PMID 34709727]; PGRMC1 (BioGRID) [PMID 34709727]; PLCB1 (BioGRID) [PMID 34709727]; POGLUT1 (BioGRID) [PMID 35831314]; PREB (BioGRID) [PMID 34709727]; PSTPIP2 (BioGRID) [PMID 34709727]; PTK7 (BioGRID) [PMID 34709727]; PTPRG (BioGRID) [PMID 34709727]; PYCR1 (BioGRID) [PMID 35831314]; RAB11FIP5 (BioGRID) [PMID 34709727]; RAD18 (BioGRID) [PMID 27377895]; RALGAPA1 (BioGRID) [PMID 34709727]; RALGAPA2 (BioGRID) [PMID 34709727]; RANBP9 (BioGRID) [PMID 35833506].
ANPEP interacts with RCN1 (BioGRID) [PMID 34709727]; RNF114 (BioGRID) [PMID 35831314]; ROCK1 (BioGRID) [PMID 34709727]; RPN1 (BioGRID) [PMID 34709727]; RPN2 (BioGRID) [PMID 34709727]; RRBP1 (BioGRID) [PMID 34709727]; RTN4 (BioGRID) [PMID 34709727]; SDF2L1 (BioGRID) [PMID 34709727]; SEC22B (BioGRID) [PMID 34709727]; SEC61A1 (BioGRID) [PMID 34709727]; SEPHS1 (BioGRID) [PMID 35831314]; SEPTIN9 (BioGRID) [PMID 30975701]; SFN (IntAct) [PMID 20699358]; SIK2 (BioGRID) [PMID 33947818]; SKIC3 (BioGRID) [PMID 34709727]; SLC1A5 (BioGRID) [PMID 34709727]; SLC29A1 (BioGRID) [PMID 34709727]; SLC38A2 (BioGRID) [PMID 34709727]; SLC39A14 (BioGRID) [PMID 34709727]; SLC3A2 (BioGRID) [PMID 34709727]; SLC9A1 (BioGRID) [PMID 34709727]; SMPD4 (BioGRID) [PMID 34709727]; SNAP23 (BioGRID) [PMID 34709727]; SRC (BioGRID) [PMID 34709727]; SRPRA (BioGRID) [PMID 34709727].
ANPEP interacts with STX5 (BioGRID) [PMID 34709727]; SUPV3L1 (BioGRID) [PMID 35831314]; SYAP1 (BioGRID) [PMID 34709727]; SYNE1 (BioGRID) [PMID 34709727]; SYNE2 (BioGRID) [PMID 34709727]; TAOK3 (BioGRID) [PMID 34709727]; TBC1D13 (BioGRID) [PMID 35831314]; TEX101 (IntAct/BioGRID) [PMID 30097533]; TFRC (BioGRID) [PMID 34709727]; TGOLN2 (BioGRID) [PMID 35696571]; TM4SF1 (HPRD) [PMID 15812828]; TM9SF3 (BioGRID) [PMID 34709727]; TMEM165 (BioGRID) [PMID 34709727]; TMEM59 (BioGRID) [PMID 34709727]; TOMM22 (BioGRID) [PMID 34709727]; TRIM37 (BioGRID) [PMID 33194618]; TRIP11 (BioGRID) [PMID 34709727]; TRPM7 (BioGRID) [PMID 34709727]; TSPAN12 (IntAct) [PMID 19587294]; UBR4 (BioGRID) [PMID 34709727]; USP9X (BioGRID) [PMID 34709727]; VAPA (BioGRID) [PMID 34709727]; VDAC1 (BioGRID) [PMID 34709727]; VDAC2 (BioGRID) [PMID 34709727]; VEZT (BioGRID) [PMID 34709727].
ANPEP interacts with WASH3P (BioGRID) [PMID 34709727]; WDR41 (BioGRID) [PMID 34709727]; XPOT (BioGRID) [PMID 34709727]; YARS1 (BioGRID) [PMID 34709727]; ZFYVE9 (BioGRID) [PMID 34709727]; ZRANB1 (BioGRID) [PMID 35944360]; ZYG11B (BioGRID) [PMID 34709727].